Organism: Danio rerio
Source: FishEnrichr
Each entry lists genes linked to the term through PubMed papers that mention both.

anterior neural plate: 192346, vangl2, tcf7l1a, vsx1, smad2, bptf, tgfb2, cdx4
anterior neural plate formation: 192346, vangl2, tcf7l1a, vsx1, smad2, bptf, tgfb2, cdx4
anterior segment eye: cdh1, cdh2, tp53, vegfaa, ddx39ab, hsf4, b3glcta
aorta development: LOC101885606, spi1b, rspo1, irf8, cdh5, wnt9a, wnt16, vegfaa
aortic arch 5: mt-co1, mt-co2, tbx1, ptges3a, ptges, unc45a
apical ectodermal ridge pectoral fin bud: prdm1a, bhlha9, pi4kaa, and2, fgf16, and1
apoptotic DNA fragmentation: tnfrsf1b, tatdn1, casp3a, tp53, casp2, tnfrsf1a, casp8
artery development: gspt1l, ren, cdh5, tmem230a, etsrp, dll4, vegfaa
atrial cardiac muscle cell differentiation: nr2f1a, fgf8a, nkx2.7, rock2a, grem2b, popdc2, nkx2-5
atrial endocardium: 192346, bmp4, notch1a, tal1, cemip2, id4, fbn3
atrioventricular canal: nppb, 192346, nr2f1a, nppa, dchs1b, crip2, id4
atrioventricular canal development: nppb, 192346, nr2f1a, nppa, rhoua, dchs1b, crip2, id4
atrioventricular canal morphogenesis: nppb, nppa, rhoua, dchs1b, actc2, fbn3, 192346
atrioventricular valve development: dre-mir-21-1, 192346, nr2f1a, pdcd4b, dchs1b, crip2, fbn3, id4
auditory epithelial support cell: dlx3b, foxi1, chm, myo6b, ap1b1, atp1a1a.1
auditory receptor cell: dre-mir-183, itga8, sox3, pcdh15a, sox2, lrp5
autonomic nervous system development: gsc, ret, med24, ptf1a, mapk10
axial fin skeleton: rpz, mir196b, mir196a-1, mir196c, mir196d, vcanb, mir196a-2
axial hypoblast: zmiz2, isl2a, tbx16, cyp26a1, bmp2b, msgn1, vegfc
axial mesoderm: zmiz2, isl2a, cyp26a1, bmp2b, pappa2, cdx4
axial mesoderm development: ptk7b, zmiz2, tbx16, fgf3, msgn1, pappa2, myf5
axial mesoderm formation: zmiz2, isl2a, cyp26a1, fgf3, bmp2b, pappa2, myf5, cdx4
axial vasculature: apela, aqp1a.1, sulf1, fli1rs, etsrp, abcc6a, egfl7, vegfaa
axonal transport of mitochondrion: kif1b, ntf3, actr10, mfn2, ppargc1a, kif5aa
axonogenesis: smn1, ldb1b, tp53, ppp1r12a, rgs4, cdk5
basal regeneration epithelium: 192346, lamb1a, shha, igf2b, fn1b, mmp2, timp2a, fam53b
basement membrane organization: jag1a, 192346, dag1, notch1a, mib1, myo1ea, fkrp
blastoderm: zeb1a, zeb1b, wnt8a, gpx4a, gpx4b
blastoderm cell: zeb1a, zeb1b, wnt8a, gpx4a, gpx4b, rest
blastodisc: esr2a, mid1ip1l, dnd1, fyna, myo1b, nr3c1, myo1cb, aurkb
blastomere: wnt8a, ctnnb1, gpx4a, gpx4b, net1, myo1b, myo1cb
blood island: LOC101885606, tet2, smoc2, spi1b, irf8, nphp4
blood vessel endothelium: eng, vegfaa, ren, rspo1, wnt16
blood vessel morphogenesis: dre-mir-9-1, mir27b, mir126a, gdf6a, atp2b4, vegfaa
blue sensitive photoreceptor cell: opn1sw2, rxrga, six7, rarab, gdf6a, tbx2b
bone morphogenesis: nppb, ahr2, nppa, sp7, gdf6a
brain morphogenesis: nppb, nppa, rfng, sgca, hey1, notch3, rac3b
brainstem: rfng, sgca, hey1, notch3, rac3b
branched-chain amino acid metabolic process: rpe65c, mtor, rps19, esco2, dbt, cacna1ab, tp53
branching morphogenesis of a nerve: 192346, anos1a, tnr, unc5b, sema5a, unc119a1, robo2

Collection: Phenotype GeneRIF
